GO term: magnesium ion transport
Species: Bos taurus
Database: Gene Ontology annotations
Description: The directed movement of magnesium (Mg) ions into, out of or within a cell, or between cells, by means of some agent such as a transporter or pore.
Identifier: GO:0015693
Parent terms: is a metal ion transport
Child terms with annotated genes: magnesium ion transmembrane transport (16)
Aspect: biological process
Evidence codes: IBA biological aspect of ancestor; IEA electronic annotation; ISS sequence or structural similarity

Genes annotated directly (3):
- NIPA2 (NIPA magnesium transporter 2): involved in, IEA; ISS; IBA
- TUSC3 (tumor suppressor candidate 3): acts upstream of or within, ISS
- CNNM4 (cyclin and CBS domain divalent metal cation transport mediator 4): involved in, IBA

Genes annotated directly: involved in, IEA (5):
TRPM7, NIPAL1, SLC41A3, SLC41A2, SLC41A1

Genes annotated directly: involved in, IEA; IBA (4):
NIPA1, NIPAL2, NIPAL3, NIPAL4

Further genes annotated to more specific terms (6):
- A0A3Q1M271
- CNNM2 (cyclin and CBS domain divalent metal cation transport mediator 2)
- MAGT1 (magnesium transporter 1)
- SLC11A1 (solute carrier family 11 member 1)
- TRPM6 (transient receptor potential cation channel subfamily M member 6)
- ZDHHC13 (zinc finger DHHC-type palmitoyltransferase 13)
